Anorexia Nervosa
Homo sapiens, Enrichr library DisGeNET

Set type: genes associated with a disease
Resource: https://www.disgenet.org

Genes (94):
EPHB1, TPH2, MC4R, HTC2, PSMB6, DRD3, CLOCK, CGA, YY1, ELK3, OPRD1, FTO, PTPN11, GRIN2B, NUCB2, DRD2, IGFBP1, UCN, OLIG2, CNTN4, LEPR, CNR1, ABCB1, GHSR, ARVCF,
NTRK2, PYY, GRIA3, COMT, ESR2, LMO3, RETN, DPP4, SLC6A3, HTR3A, CYP2B6, SYTL5, OR2AG1, LDLR, POMC, CGB5, FAAH, TNF, AGRP, SORCS2, PARP9, UCP2, TAFA2, SLC6A2, GCG,
DRD4, BW16, STMN1, FGF21, ESR1, HTR1D, C1QL1, MBOAT4, NTRK3, KCNN3, UCP3, GHRL, ADIPOR2, INHBB, BDNF, CRH, IGF1, CDH9, HTR2C, KCNA3, EPHX2, SOX2-OT, MC3R, CGB3, RAN,
HTR3B, DLL1, S100B, OXTR, IFNG, MAOA, ADIPOQ, IL6, SHBG, HTR2A, CYP17A1, LEP, ATP8A2, OXT, SLC6A4, NT5C1B, EBF1, HTR4, CGB8
